Organism: Mus musculus
Source: miEAA, miRBase Chromosomes mature

microRNAs (85):
mmu-miR-6907-3p, mmu-miR-7211-3p, mmu-miR-546, mmu-miR-1930-5p, mmu-miR-7663-3p, mmu-miR-677-5p, mmu-miR-6906-5p, mmu-miR-5104, mmu-miR-6413, mmu-miR-1929-3p, mmu-miR-6412, mmu-miR-1929-5p, mmu-miR-6913-5p, mmu-miR-6914-3p, mmu-miR-466j, mmu-miR-6409, mmu-miR-6909-5p, mmu-miR-8105, mmu-miR-331-5p, mmu-miR-6912-3p, mmu-miR-7688-3p, mmu-miR-6915-5p, mmu-miR-7659-5p, mmu-let-7i-5p, mmu-miR-12180-3p,
mmu-miR-6911-5p, mmu-miR-1251-3p, mmu-miR-1191b-5p, mmu-miR-6909-3p, mmu-miR-1191b-3p, mmu-miR-1931, mmu-miR-3473b, mmu-miR-7215-5p, mmu-miR-6917-5p, mmu-miR-3059-5p, mmu-miR-3058-3p, mmu-miR-3057-5p, mmu-miR-7688-5p, mmu-miR-3058-5p, mmu-miR-6914-5p, mmu-miR-677-3p, mmu-miR-331-3p, mmu-miR-8104, mmu-miR-135a-2-3p, mmu-miR-6911-3p, mmu-miR-6908-3p, mmu-miR-135a-5p, mmu-miR-6916-5p, mmu-miR-3059-3p, mmu-miR-6910-5p,
mmu-miR-678, mmu-miR-1930-3p, mmu-miR-5615-3p, mmu-miR-7215-3p, mmu-miR-6917-3p, mmu-miR-6410, mmu-miR-26a-2-3p, mmu-miR-6915-3p, mmu-miR-6905-3p, mmu-miR-7663-5p, mmu-let-7i-3p, mmu-miR-3966, mmu-miR-26a-5p, mmu-miR-6913-3p, mmu-miR-5615-5p, mmu-miR-1251-5p, mmu-miR-1982-5p, mmu-miR-7211-5p, mmu-miR-6411, mmu-miR-763, mmu-miR-6905-5p, mmu-miR-6907-5p, mmu-miR-7659-3p, mmu-miR-1982-3p, mmu-miR-6912-5p,
mmu-miR-6908-5p, mmu-miR-6906-3p, mmu-miR-7662-5p, mmu-miR-3057-3p, mmu-miR-5108, mmu-miR-7662-3p, mmu-miR-6408, mmu-miR-6916-3p, mmu-miR-6910-3p, mmu-miR-378d

microRNA set: Chromosome 10
